Organism: Mus musculus
Source: Gene Ontology annotations
Aspect: molecular function
Evidence codes: IDA direct assay

Genes annotated directly (1):
- Slc6a18 (solute carrier family 6 (neurotransmitter transporter), member 18): enables, IDA PMID:19478081; IDA PMID:20377526; IDA PMID:26240152

GO term: neutral L-amino acid:sodium:chloride symporter activity
Enables the transfer of a solute or solutes from one side of a membrane to the other according to the reaction: neutral L-amino acid(out) + Na+(out) + Cl-(out) = neutral L-amino acid(in) + Na+(in)+ Cl-(in).
Identifier: GO:0140931
Synonyms: neutral amino acid:sodium:chloride symporter activity
Parent terms: is a amino acid:sodium symporter activity; is a neutral L-amino acid transmembrane transporter activity; is a sodium:chloride symporter activity
